# NAD(P)HX epimerase activity

Organism: Xenopus tropicalis
Source: Gene Ontology annotations
Aspect: molecular function
Evidence codes: IBA biological aspect of ancestor; IEA electronic annotation

Catalysis of the reactions: (6R)-NADHX = (6S)-NADHX and (6R)-NADPHX = (6S)-NADPHX.

Genes annotated directly (2):
- naxe (NAD(P)HX epimerase): enables, IEA; IBA
- yjefn3 (YjeF N-terminal domain containing 3): enables, IBA

Identifier: GO:0052856
Parent terms: is a racemase and epimerase activity
